GO term: keratinocyte proliferation
Species: Homo sapiens
Database: Gene Ontology annotations
Description: The multiplication or reproduction of keratinocytes, resulting in the expansion of a cell population. Keratinocytes are epidermal cells which synthesize keratin and undergo a characteristic change as they move upward from the basal layers of the epidermis to the cornified (horny) layer of the skin.
Identifier: GO:0043616
Parent terms: is a epithelial cell proliferation
Aspect: biological process
Evidence codes: IDA direct assay; IEA electronic annotation; IMP mutant phenotype; ISS sequence or structural similarity

Genes annotated directly (10):
- FERMT1 (FERM domain containing kindlin 1): involved in, IDA PMID:17012746
- WNT16 (Wnt family member 16): involved in, IMP PMID:17200136
- KRT2 (keratin 2): involved in, IDA PMID:12598329
- SDR16C5 (short chain dehydrogenase/reductase family 16C member 5): involved in, IMP PMID:12372410
- CFAP100 (cilia and flagella associated protein 100): involved in, IMP PMID:40593606
- CDH13 (cadherin 13): involved in, IDA PMID:15816843
- KLK8 (kallikrein related peptidase 8): involved in, ISS; IEA
- EREG (epiregulin): involved in, IDA PMID:10681561
- NFKBIZ (NFKB inhibitor zeta): involved in, IEA
- IL17A (interleukin 17A): involved in, IEA
